microRNA set: C1orf52
Species: Homo sapiens
Database: miEAA, miRTarBase mature

microRNAs (34):
- hsa-let-7a-3p
- hsa-let-7b-3p
- hsa-let-7f-1-3p
- hsa-let-7f-2-3p
- hsa-miR-101-3p
- hsa-miR-1185-1-3p
- hsa-miR-1185-2-3p
- hsa-miR-1250-3p
- hsa-miR-1304-5p
- hsa-miR-148a-5p
- hsa-miR-1827
- hsa-miR-2116-5p
- hsa-miR-22-5p
- hsa-miR-335-3p
- hsa-miR-4273
- hsa-miR-431-5p
- hsa-miR-4677-5p
- hsa-miR-4687-3p
- hsa-miR-4789-5p
- hsa-miR-5000-5p
- hsa-miR-526b-5p
- hsa-miR-5584-3p
- hsa-miR-586
- hsa-miR-626
- hsa-miR-647
- hsa-miR-6739-3p
- hsa-miR-6757-3p
- hsa-miR-6765-5p
- hsa-miR-6842-3p
- hsa-miR-6853-3p
- hsa-miR-6876-3p
- hsa-miR-7156-5p
- hsa-miR-7974
- hsa-miR-98-3p
